nucleosome organization
Danio rerio, Gene Ontology annotations

A process that is carried out at the cellular level which results in the assembly, arrangement of constituent parts, or disassembly of one or more nucleosomes.

Identifier: GO:0034728
Synonyms: nucleosome organisation
Parent terms: is a chromatin remodeling; is a protein-DNA complex organization
Child terms with annotated genes: nucleosome assembly (25)
Aspect: biological process
Evidence codes: IBA biological aspect of ancestor; IDA direct assay

Genes annotated directly (5):
- chd1 (chromodomain helicase DNA binding protein 1): involved in, IBA
- chd2 (chromodomain helicase DNA binding protein 2): involved in, IBA
- hoxb1b (homeobox B1b): acts upstream of or within, IDA PMID:24902847
- pou5f3 (POU domain, class 5, transcription factor 3): involved in, IDA PMID:30674556
- supt6h (SPT6 homolog, histone chaperone and transcription elongation factor): involved in, IBA

Further genes annotated to more specific terms (25):
chaf1a, chaf1b, h1l1, hist2h3c, hist2h3ca1, histh1l3, hp1bp3, kat6a, kat6b, macroh2a1, naa60, nap1l1, nap1l4a, nap1l4b, sart3, shprh, si:ch1073-159d7.5, si:ch211-103n10.5, si:ch211-113a14.18, si:ch211-113a14.24, si:ch73-368j24.11, si:ch73-368j24.12, si:dkey-23a13.17, spty2d1, zgc:110216
